Organism: Homo sapiens
Source: Enrichr library Rare Diseases AutoRIF ARCHS4 Predictions
Set type: genes associated with a disease
Resource: https://amp.pharm.mssm.edu/geneshot/

Genes (200):
ABCC1, ABCD1, ACTN1, ACTN4, ADRM1, AHCY, AKT1, AKT1S1, ANAPC2, ANKRD52, AP1B1, AP3D1, APH1A, ATAD3A, ATXN2L, BAG6, BAX, BCL3, BLTP2, BSG, CALR, CANT1, CAPN1, CAPNS1, CAPZB,
CARM1, CCAR2, CCDC71, CDC37, CENPB, CERS2, CHMP4B, CHPF2, CLCN7, CLPTM1, CLUH, CMTR1, CNOT3, CORO1B, CTSA, CTSD, CTSZ, CYFIP1, DCAF15, DDX54, DHX37, DHX38, DNM2, DOT1L, EHD1,
EHD4, EIF3B, EIF4G1, EIF4H, EIF5A, EPOP, ERF, FLII, FURIN, GAA, GALNT2, GANAB, GATAD2A, GCN1, GNB2, GRINA, GRN, HDGF, HDLBP, HIRA, HNRNPL, HNRNPUL1, ICAM1, IER3, INCENP,
INF2, INPPL1, INTS1, IRAK1, ISY1-RAB43, KDM5C, KHSRP, KIAA2013, KIFC1, KLF16, LAMP1, LASP1, LMNA, LMNB2, LONP1, LRRC59, MAFG, MAN2B1, MAPKAPK2, MGAT1, MGAT4B, MMP14, MOGS, MYBBP1A, MYH9,
MYO1C, MYO9B, NACC1, NAGLU, NCLN, NECTIN2, NELFB, NFKB2, NIBAN2, NINJ1, NOP9, NUCB1, OGFR, P4HB, PCNX3, PDIA3, PDIA4, PES1, PHRF1, PI4K2B, PIEZO1, PIM3, PKM, PLAUR, PLCB3,
PLEKHM2, PNPLA6, PPIF, PPP6R1, PRKCSH, PRPF19, PRRC2A, PSMD3, PTBP1, PTPA, PTPN1, PVR, RAB1B, RAB35, RAB5C, RANGAP1, RAVER1, RELB, RER1, REXO1, RPN1, RRBP1, SART1, SBNO2, SCAF1,
SDF4, SEC61A1, SENP3, SEPTIN9, SLC16A3, SLC27A4, SLC39A1, SLC39A7, SLC4A2, SMARCD2, SMG5, SMPD4, SND1, SPHK1, SPSB1, SQSTM1, SRC, SRRT, SRXN1, STEAP3, SUPT6H, SURF4, SZRD1, TAOK2, TFE3,
TICAM1, TKT, TMBIM1, TMED9, TMEM250, TMEM63B, TNIP1, TPD52L2, TPM4, TRAF7, TRIM25, TRIM28, TRIP10, TSPAN4, U2AF2, UBE2Z, UPF1, VARS1, VCP, WDR1, WDR5, XAB2, YKT6, ZC3H12A, ZDHHC5

Set: Laryngeal cancer
